Organism: Homo sapiens
Source: GTRD 20.06
Method: at least one ChIP-seq meta-cluster of the factor in the promoter, -1000 to +100 bp from the transcription start site

Bound genes (431):
AC004771.3, AC005696.1, AC009133.4, AC016773.1, AC034102.3, AC034102.6, AC073263.2, AC079305.3, AC091271.1, AC092944.1, AC093503.1, AC096920.1, AC134043.2, AC135048.3, ACTL8, ADNP, ADRM1, ADSS1, AHNAK, AIMP2, AL596094.1, ALG12, ALG3, ANGEL1, ANP32A,
ANP32B, ANPEP, ANXA2, AP000547.3, AP001363.2, AP1G1, AP4B1, AP4M1, ARFRP1, ARHGAP11A, ARHGAP11B-DT, ARHGDIA, ASNS, ATF6, ATF6-DT, ATG4B, ATG4C, AURKB, B3GALNT2, BACC1, BANF1, BCAT1, BMERB1, BRWD1, BUD13,
BUD13-DT, BUD31, BYSL, CAD, CALM3, CAMTA2, CAPRIN1, CAPZB, CARNMT1, CCDC106, CCDC169, CCDC169-SOHLH2, CCDC47, CCDC57, CCDC86, CCDC88A, CCNB1IP1, CCNI, CCT2, CCT4, CD63, CD63-AS1, CDKL3, CEBPB-AS1, CERS6,
CFAP52, CLTC, CLUH, CNOT11, COA5, COA6, COA6-AS1, COMMD1, COX4I1, CRELD2, CROCCP2, DARS1, DARS1-AS1, DCLRE1B, DDX42, DDX51, DECR2, DHX15, DHX37, DIAPH1, DIMT1, DLAT, DNAJC19, DNPH1, DRC9,
DUS2, DUS3L, DYNLT1, ECE2, EIF1AD, EIF2S3, EIF3E, EIF4A1, EIF5A, EMC8, ENO1-AS1, ENSG00000163156, ENSG00000170919, ENSG00000174840, ENSG00000184220, ENSG00000186301, ENSG00000196295, ENSG00000215447, ENSG00000224505, ENSG00000228323, ENSG00000228624, ENSG00000228782, ENSG00000236269, ENSG00000243024, ENSG00000244879,
ENSG00000246560, ENSG00000249572, ENSG00000253695, ENSG00000255568, ENSG00000255921, ENSG00000255992, ENSG00000256377, ENSG00000256966, ENSG00000260778, ENSG00000261067, ENSG00000262728, ENSG00000263809, ENSG00000263884, ENSG00000267314, ENSG00000267740, ENSG00000268750, ENSG00000269038, ENSG00000273154, ENSG00000273249, ENSG00000273345, ENSG00000275069, ENSG00000275198, ENSG00000277502, ENSG00000278013, ENSG00000280161,
EPRS1, ESF1, ESRRA, ESYT1, EZH2, F12, FADS1, FAHD1, FBXO41, FBXW8, FLVCR1, FLVCR1-DT, FNTA, FOXJ3, FZD5, G6PC3, GABPB1, GALE, GARS1, GATC, GBA1, GDI2, GFER, GNAS-AS1, GOT2,
GPN3, GRK6, GSE1, GUSB, H3-3B, HAGH, HDAC2, HERPUD1, HES4, HEXIM2, HMGA1, HNRNPF, HNRNPUL1, HRAS, INTS1, IPO11, IPO8, ISG15, IZUMO4, JADE1, KCNJ4, KDM5C, KDM8, KICS2, KLF16,
KLHL21, KMT5B, KPNB1, KPNB1-DT, LARP1, LARP7, LDHB, LENG8, LENG8-AS1, LOC100288637, LOC107984948, LOC124903031, LOC127814295, LONRF3, LRRC56, LRRC59, LSM14B, LSS, LYSMD1, MALAT1, MAPKAPK5, MAPKAPK5-AS1, MAZ, MCM3AP-AS1, MCM7,
MDN1, MED20, MEMO1, METAP1D, MGAT1, MGME1, MIPEP, MIR3913-1, MIR4505, MIR548AL, MIR6821, MKRN3, MMAB, MMP15, MOB3A, MRM1, MRPL14, MRPL15, MRPL3, MRPL4, MRPS35, MTG1, MTHFD1L, MTHFD2, MTLN,
MVK, MYADM, NAPG, NCBP2, NCBP2AS2, NDUFA11, NDUFAF5, NDUFS1, NELFCD, NFKB2, NME1, NME1-NME2, NOC4L, NOP56, NOXO1, NRAS, NUCLEOLIN, NUDT9, NUF2, NUS1, OGT, OSTM1, PABPC1, PARL, PDAP1,
PDXK, PEMT, PGM2L1, PGRMC2, PHAF1, PHF21A, PIEZO1, PINX1, PIWIL4, PKM, PLD6, PLOD3, PMS2, POFUT2, POLR2J, POM121, PPAT, PPP5D1P, PRMT1, PRSS21, PTBP1, PTMA, PTP4A2, PUS1, QSER1,
RABGGTA, RAD23B, RALGDS, RAN, RANBP1, RANBP2, RBL1, REPIN1, REX1BD, RGS5, RMI1, RNF145, RNF44, RNPS1, RPL10A, RPL23A, RPL26, RPL35A, RPS17, RPS26, RPSA, RPSAP31, RTCB, S100PBP, SCAMP5,
SCAP, SDCBP2-AS1, SEC31A, SETD1A, SF1, SFXN4, SKIDA1, SLBP, SLC25A12, SLC25A51, SLC3A2, SLC4A2, SMIM12, SNAI1, SNHG1, SNHG7, SNORD25, SNORD26, SNORD27, SNORD42B, SNRNP35, SNX12, SNX5, SOD2, SOX2-OT,
SPNS1, SPRED1, SPRYD4, SSU72, SSU72-AS1, STAG3L3, STKLD1, STX8, SUDS3, SUPV3L1, SURF4, SUV39H2, TAF5L, TARS1, TBC1D8, TBL1X, TCP11L2, TEX10, THAP4, THOC1, TIMM13, TIMM22, TM2D3, TMED2, TMEM248,
TMEM250, TMEM268, TMEM39A, TMEM63B, TOB2, TOMM5, TPT1, TPTEP1, TRA2B, TRIAP1, TRIM27, TRMT2A, TRPC4AP, TSFM, TXNL4A, U2AF2, UBA52, UBE2B, UBE2D3, UBE2S, UNC50, URB2, USP3, UTP25, UTS2B,
VEGFA, VMAC, VWA8, VWA8-AS1, WASHC2C, WASHC2FP, WDR43, WDR5, WTAP, XPOT, YARS1, YBX1, YTHDF2, YWHAE, Z82244.2, ZBTB45, ZCCHC7, ZGPAT, ZGRF1, ZKSCAN2, ZMIZ1-AS1, ZNF460, ZNF518A, ZNF580, ZNF581,
ZNF587B, ZNF775, ZNF839, ZNHIT1, ZP3, ZSCAN12

Factor: EPC1 (enhancer of polycomb 1)
